Organism: Bos taurus
Source: Gene Ontology annotations
Aspect: biological process
Evidence codes: IEA electronic annotation; ISS sequence or structural similarity

Genes annotated directly (5):
- FOXF1 (forkhead box F1): involved in, IEA
- STRA6 (signaling receptor and transporter of retinol STRA6): involved in, IEA
- BMPR2 (bone morphogenetic protein receptor type 2): involved in, IEA
- BMP4 (bone morphogenetic protein 4): involved in, IEA; ISS
- TCF21 (transcription factor 21): involved in, ISS

GO term: lung vasculature development
The biological process whose specific outcome is the progression of a lung vasculature from an initial condition to its mature state. This process begins with the formation of the lung vasculature and ends with the mature structure. The lung vasculature is composed of the tubule structures that carry blood or lymph in the lungs.
Identifier: GO:0060426
Synonyms: pulmonary vasculature development
Parent terms: is a vasculature development; part of lung development
